Lmtk2
Mus musculus, miEAA, miRTarBase mature

microRNAs (7):
mmu-miR-149-5p mmu-miR-24-3p mmu-miR-374b-5p mmu-miR-706 mmu-miR-694 mmu-miR-340-5p mmu-miR-425-5p
